Organism: Homo sapiens
Source: Harmonizome dataset HMDB Metabolites of Enzymes
Set type: metabolite
Association: protein-metabolite associations by manual literature curation
Measurement: association by literature curation

Genes (34):
CD36, MOGAT3, LPL, CES1, MTTP, APOA1, MOGAT1, DGAT1, APOA4, CEL, CPT2, DGAT2, MGLL, CETP, APOC3, PNLIP, PNPLA4, CPT1A, LIPG, PNLIPRP2, MOGAT2, LIPF, PLB1, SLC27A1, LIPE,
PNLIPRP1, P4HB, PNPLA3, LIPA, APOE, APOA5, LIPC, CPT1B, APOB

Gene list: TG(18:1(11Z)/18:4(6Z,9Z,12Z,15Z)/18:3(9Z,12Z,15Z))
Link: http://www.hmdb.ca/metabolites/HMDB49590
